CDKL5 (cyclin dependent kinase like 5)
Homo sapiens, KEA3, ARCHS4.coexp library

Content: genes co-expressed with the kinase across public RNA-seq samples

Co-expressed genes (300):
GALR1, ACSL6, KCNK6, ZNF785, AAK1, ALG11, NEDD4, MYORG, MPV17L, SHC4, UGGT2, ADGRD2, SMAD2, HTRA4, ZNF382, DPY19L2P2, GABPB2, SPC25, CYP3A5, ATP1A4, MYT1L, GADL1, WFDC1, ZNF280D, ZBTB8B,
ATXN3, ZSCAN30, TMEM182, ARHGEF9, SPIRE2, PARP15, SLC1A6, FAM227A, ZNF556, GATD1, ZNF383, BCAS4, HNRNPA1P54, ZNF26, TCEANC2, LHFPL5, EPPIN, ABCC9, OR7D2, RNFT2, ZNF483, C2CD3, DCDC1, RASEF, EPB41L4A,
KLRD1, SCAND2P, ARL10, CYSLTR1, ZNF283, TMEM45A, FAM221A, TLCD2, TMEM192, TTC7B, SSTR2, RAD51D, SCAI, MORN3, SPATA6L, CYP46A1, PUS7L, GRIN2B, CHST6, HTN1, STK33, ZNF431, SLITRK5, WTIP, DMAC2L,
NPAP1, MCF2L2, SLC35E3, TPH2, FRK, ZNF506, OR11A1, POLR2J3, OLA1P3, XKR9, SLFN12L, B4GALNT2, MORC4, PCDHGA6, ZNF8, TYRO3, SRD5A1, GEMIN6, FRRS1L, USHBP1, TCAF2, GLB1L3, OPHN1, TSLIG3C, XKR4,
ZNF527, SLC35A3, ATP9B, GPR137C, DELEC1, ATP10B, GNRHR2, ANKRD20A3P, NPFFR1, KPNA5, TCF23, PGBD4, RIMS2, SZT2, MYLK3, CAPS2, FBXO15, KIF6, CFAP92, ZNF793, KCNJ5, SLC9A4, XPNPEP3, POTEC, ADAMTSL3,
SFT2D2, ZNF774, LRRC57, PPP5D1P, SLC14A2, CLN5, CCDC90B, FCRL5, FGF13, TSPAN10, LINC02210, KCNE4, YIPF4, GLIPR1L2, REXO1L1P, PCSK7, GYG2P1, ZNF667, KYNU, CNKSR3, SV2B, HTN3, ABCA9, CFAP69, RILPL1,
HELB, AKR1B15, ORC6, SULT1B1, MBD5, TEX9, GK5, ASB3, NOS1, ZNF37BP, CREG2, METTL21A, CHST12, FBXO48, DISP2, AP4S1, AGO3, TIGD1, KALRN, HCAR1, PLA2G4C, ZNF674, COL28A1, ZDHHC15, ACOT11,
CYB5R4, MRPS17P1, APOL4, EFCAB6, KIR3DX1, ZNF70, L2HGDH, CSPG4P12, PEAK1, NMNAT1, NXNL2, SPTLC3, MANSC1, ASPA, SH2D3A, EFCAB12, CCDC122, ZNF519, KCNV1, KCNB1, TCTN1, ZNF665, ATRNL1, CATSPERG, ANK2,
TMEM212, TMEM266, CCDC30, MIPOL1, RPAP2, EYS, CCDC144A, SLC7A14, CFAP54, ARHGAP28, SLCO1A2, WDPCP, PGM5P2, ZNF891, GTF2IRD2, KIAA1328, FSIP2, ACBD7, NUGGC, ZNF554, BLOC1S6, ADAMTS4, HOOK3, ZNF562, HERC2P5,
IGFL4, NEK5, PEX26, GSTO2, HINFP, NALCN, SPINK9, FOXL2NB, ZKSCAN3, DNAL1, PCDHA4, ZNF320, ZNF445, CACNA1A, OPA3, ZNF716, ERVW-1, OR7E94P, FBXL20, WHAMMP3, HYKK, CCDC169, SHISA9, TRIM72, CEP43,
MAGI2, DDHD1, HERC2P8, PKD1L2, RPS6KA5, ADCY2, ZNF670-ZNF695, ZNF37A, UNC80, INO80C, TRMT9B, GOSR1, SLC27A5, CSMD3, INTU, ZNF264, TRIM73, C5AR2, GTF2IP7, FAM228B, TBC1D8B, ODF2L, UNC13C, HLA-DQA1, USP8,
TRAPPC3L, GRAMD4P3, ZNF713, KIAA2012, ZBTB8A, SBF2, OPRD1, ADAM32, ZNF471, NTRK3, ZNF814, PPIAL4G, TOGARAM2, CYB5R5, CA5A, DGKB, ASTN2, NEGR1, MGAT4C, CFLAR, ORC4, KLHL33, CACNB4, CCDC125, TMOD2
